Organism: Homo sapiens
Source: Enrichr library ARCHS4 TFs Coexp
Set type: genes whose expression correlates most with the named gene across public RNA-seq samples
Resource: http://amp.pharm.mssm.edu/archs4

Genes (299):
NUP43, UGP2, ARF6, SRSF6, CCDC138, SNRPN, TRIM71, EIF4EP2, PSMD12, DNMT3B, CAPZA1, DEPDC1B, RIF1, WNT3, BUB3, USP44, ORC5, CBX5, TCF7L2, MDH1, RP11-307P22.1, SLC39A10, NUP54, ZFX, PARPBP,
CHP1, CSE1L, CNMD, ZNF486, BARD1, LDHB, ACAT2, BEND3, RRAS2, HHLA1, PAFAH1B2, CLN8, MAPK6, MAD2L1, DCPH1, PPAT, CSNK2A2, PSMA2, CNOT7, MMS22L, NR6A1, OSTC, UBE2W, NUP50, PHACTR2,
TTC39C, DCUN1D1, IDH1, HYCC1, GAN, DCUN1D4, RRP15, ZNF195, FAM234B, CTD-2311M21.2, EAF1, SIKE1, CHST4, JKAMP, TXLNA, NAA15, CRIPTO3, ESRP1, RP11-240B13.2, MRPL42, TSPYL1, SALL4, ELOVL6, PCNP, ANKRD18CP,
CACUL1, CPSF3, MAK16, TERF1, NOP58, CASP3, RAP2C, ANP32E, DNAJC3, RAP2B, TMX1, SERINC5, DNAJA2, PRDM14, HSPD1, TSPAN6, PHC1, EML4, TRIM59, GSKIP, RBBP5, YWHAZ, ZNF732, LIN7C, HLA-DPB2,
NAA25, SSB, TGIF1, HELLS, RP11-217O12.1, DCAF13, PAWR, UBE2G1, PSMA3, ILF2, APELA, CTTN, ZNF280B, DAAM1, CEBPZ, SAR1A, POLR3G, AK4, ENAH, HSPE1-MOB4, ZNF43, UBE4A, SRP9, L1TD1, TIMCC,
ANKRD10, RAB21, TET1, KCTD14, SRSF3, HSP90AB1, SMAD2, TMEM167A, EIF4E, ANOS1, HAUS6, GULP1, UBE2V2, BNIP2, BROX, BZW1, ESCO1, ORC3, CTC-359D24.3, DHX33, WDR12, CCNC, EIF2S3, CSNK1A1, NAE1,
MIMS1, AEBP2, C18orf54, PARD6B, CARMIL1, MAPK1IP1L, RCHY1, LSM12, UBE2N, SLC30A7, CCT8, WTAP, TCEAL8, TMEM41B, RBBP4, NPM1, ZNF121, PRDX3, AGO1, FAM76A, ROR1, MSH2, TRA2A, SINHCAF, THUMPD1,
CXADR, PAN3, CCNG1, GTF2E1, KYAT3, RO60, RPE, SMU1, PSMD14, HNRNPH1, TMEM126B, ZFP42, MRPL39, CRIPTO, RP11-478C6.5, LCLAT1, C6orf62, DPPA4, TLK1, SLC7A3, AC022182.2, EIF2S1, OCLN, PTBP2, CNEP1R1,
SC5D, EIF1AX, PAICS, JADE1, ZNF93, ABHD12B, MTHFD2, CDC123, TBL1XR1, STRN3, HDAC2, BNIP3P17, ZNF286A, C13orf42, GDI2, ZNF814, NUP155, PSAT1, NANOG, CNOT9, SLC16A1, ZBTB44, DNAJC16, GABRB3, B3GNT7,
ADNP, ACVR2B, AASS, MTPAP, NLGN4X, VSIG10, UBA6, RP11-611O2.3, H2AZ1, TMEM170A, BCAT1, PSMD11, MIER1, ETNK1, CSTF1, MORF4L1, SUMO1, SRP19, GGCT, THRAP3, ALG6, PRPF40A, ZNF714, FASTKD2, MTND1P19,
DNMT3A, AZIN1, INO80D, IGDCC4, ZNF826P, COMMD10, G3BP1, SET, PPP1CB, ANKRD40, XRCC5, SDHD, HIGD1A, SRSF10, HIBCH, GFPT2, RBPMS2, RPL39L, TOR1AIP2, SLX4IP, RAB33B, RARS1, CDK7, BTF3L4, EEF1E1,
LRAT, TMTC3, FLVCR1, WDHD1, VRK1, PPP6R3, PAK1IP1, SUGT1, SKA3, GLB1L3, RASL11B, FAM117B, ZWILCH, CD24, VASH2, ZNF850, NUDT15, TMEM33, PSMB5, ZNF649, DCP2, ZIC2, TMEM209, ZNF587B

Gene list: SKIL human tf ARCHS4 coexpression
